Organism: Mus musculus
Source: Gene Ontology annotations
Aspect: biological process
Evidence codes: IBA biological aspect of ancestor; IEA electronic annotation; IMP mutant phenotype; ISO sequence orthology; ISS sequence or structural similarity

Genes annotated directly (11):
- Abcg2 (ATP binding cassette subfamily G member 2 (Junior blood group)): acts upstream of or within, IMP (part of response to hypoxia) PMID:28270772
- Adamts3 (ADAM metallopeptidase with thrombospondin type 1 motif 3): involved in, ISO
- Arg1 (arginase, liver): involved in, ISO
- Fosl2 (fos-like antigen 2): acts upstream of or within, IMP PMID:20837772
- P3h3 (prolyl 3-hydroxylase 3): involved in, IMP PMID:28115524
- P3h4 (prolyl 3-hydroxylase family member 4 (non-enzymatic)): involved in, IMP PMID:27119146
- Plod1 (procollagen-lysine, 2-oxoglutarate 5-dioxygenase 1): involved in, ISS; IEA; ISO
- Plod2 (procollagen lysine, 2-oxoglutarate 5-dioxygenase 2): involved in, ISO
- Rcn3 (reticulocalbin 3, EF-hand calcium binding domain): involved in, ISS; IEA; ISO
- Serpinh1 (serine (or cysteine) peptidase inhibitor, clade H, member 1): acts upstream of or within, IMP PMID:10995453
- Tmem131 (transmembrane protein 131): involved in, ISS; IBA; IEA; ISO

Genes annotated directly: involved in, IEA; ISO (5):
- Col1a1
- Col5a1
- Plod3 (procollagen-lysine, 2-oxoglutarate 5-dioxygenase 3)
- Tram2 (translocating chain-associating membrane protein 2)
- Trappc8 (trafficking protein particle complex 8)

GO term: collagen biosynthetic process
The chemical reactions and pathways resulting in the formation of collagen, any of a group of fibrous proteins of very high tensile strength that form the main component of connective tissue in animals. Collagen is highly enriched in glycine (some regions are 33% glycine) and proline, occurring predominantly as 3-hydroxyproline (about 20%).
Identifier: GO:0032964
Synonyms: collagen anabolism; collagen biosynthesis; collagen formation; collagen synthesis
Parent terms: is a biosynthetic process; is a collagen metabolic process
